Compound: 2-HYDROXY-NAPHTHALDEHYDE THIOSEMICARBAZONE
Species: Homo sapiens
Database: DGIdb

Targets (4):
- ATAD5 (ATPase family AAA domain containing 5): DTC
- BAZ2B (bromodomain adjacent to zinc finger domain 2B): DTC
- KDM4A (lysine demethylase 4A): DTC
- KDM4E (lysine demethylase 4E): DTC
